Extravasation of Contrast Media
Homo sapiens, DisGeNET, all sources

UMLS: C0015378
Class: Pathologic Function

Score 0.3 or more (6):
- BDKRB2 (bradykinin receptor B2)
- IL1RN (interleukin 1 receptor antagonist)
- KNG1 (kininogen 1)
- TAC1 (tachykinin precursor 1)
- NR1H4 (nuclear receptor subfamily 1 group H member 4)
- AMN (amnion associated transmembrane protein)
